Organism: Mus musculus
Source: MSigDB 2026.2.Mm, GO molecular function

Members (18):
Agap2, Atg14, Irs1, Irs2, Irs3, Irs4, Klf4, Lyn, Pik3ip1, Pik3r1, Prkd1, Rara, Rubcn, Sh3glb1, Trim27, Washc1, Wdr81, Wdr91

Set: GOMF_PHOSPHATIDYLINOSITOL_3_KINASE_REGULATOR_ACTIVITY
phosphatidylinositol 3-kinase regulator activity
Exact source: GO:0035014
